# Klf9

Organism: Mus musculus
Source: miEAA, NPInter mature

microRNAs (6):
- mmu-miR-1901
- mmu-miR-361-5p
- mmu-miR-452-3p
- mmu-miR-483-3p
- mmu-miR-764-3p
- mmu-miR-7a-1-3p
